Set: G03382KH
Species: Homo sapiens
Database: Harmonizome dataset GlyGen Glycosylated Proteins
Link: https://glygen.org/glycan/G03382KH
Set type: glycan
Association: protein-ligand (chemical) associations curated from protein association studies
Measurement: association by literature curation

Genes (57):
- THBS1 (thrombospondin 1)
- ASPN (asporin)
- UST (uronyl 2-sulfotransferase)
- LAMA4 (laminin subunit alpha 4)
- CDH5 (cadherin 5)
- IGHE (immunoglobulin heavy constant epsilon)
- IGSF8 (immunoglobulin superfamily member 8)
- IGHA1 (immunoglobulin heavy constant alpha 1)
- LTF (lactotransferrin)
- LAIR1 (leukocyte associated immunoglobulin like receptor 1)
- COL6A3 (collagen type VI alpha 3 chain)
- NAGA (alpha-N-acetylgalactosaminidase)
- MMP1 (matrix metallopeptidase 1)
- IGHG1 (immunoglobulin heavy constant gamma 1 (G1m marker))
- COL12A1 (collagen type XII alpha 1 chain)
- EPO (erythropoietin)
- JCHAIN (joining chain of multimeric IgA and IgM)
- IGHG2 (immunoglobulin heavy constant gamma 2 (G2m marker))
- LUM (lumican)
- PODXL (podocalyxin like)
- PTPRC (protein tyrosine phosphatase receptor type C)
- BGN (biglycan)
- PLAT (plasminogen activator, tissue type)
- KLK3 (kallikrein related peptidase 3)
- IGHA2 (immunoglobulin heavy constant alpha 2 (A2m marker))
- SELL (selectin L)
- LTBP2 (latent transforming growth factor beta binding protein 2)
- HSPG2 (heparan sulfate proteoglycan 2)
- OLFML3 (olfactomedin like 3)
- IGHG4 (immunoglobulin heavy constant gamma 4 (G4m marker))
- PPP6R3 (protein phosphatase 6 regulatory subunit 3)
- FBLN5 (fibulin 5)
- ECM1 (extracellular matrix protein 1)
- IGHD (immunoglobulin heavy constant delta)
- CD59 (CD59 molecule (CD59 blood group))
- PTGDS (prostaglandin D2 synthase)
- CSN1S1 (casein alpha s1)
- KLK1 (kallikrein 1)
- FMOD (fibromodulin)
- COL6A2 (collagen type VI alpha 2 chain)
- AZGP1 (alpha-2-glycoprotein 1, zinc-binding)
- POSTN (periostin)
- THSD4 (thrombospondin type 1 domain containing 4)
- CLU (clusterin)
- LAMC1 (laminin subunit gamma 1)
- AEBP1 (AE binding protein 1)
- DCN (decorin)
- FN1 (fibronectin 1)
- CANT1 (calcium activated nucleotidase 1)
- IGHM (immunoglobulin heavy constant mu)
- NID2 (nidogen 2)
- TIMP1 (TIMP metallopeptidase inhibitor 1)
- COL14A1 (collagen type XIV alpha 1 chain)
- ITIH4 (inter-alpha-trypsin inhibitor heavy chain 4)
- ACE2 (angiotensin converting enzyme 2)
- VWF (von Willebrand factor)
- IGHG3 (immunoglobulin heavy constant gamma 3 (G3m marker))
